retina (part 9 of 9)
Mus musculus, Alliance of Genome Resources curated wild-type expression

Identifier: EMAPA:17168
Parent terms: part of eye; part of eye posterior segment
Child terms with annotated genes: embryonic fissure (4); intraretinal space (3); optic disc (16); neural retina (2455); retina epithelium (667); retina limiting lamina (6); retina blood vessel (20)
Aspect: anatomical structure
Further genes annotated only to more specific terms: 1128

Genes expressed here, continued:
- Myc: (TS23, RNA in situ) PMID:16602821; (TS28, RNA in situ) PMID:16602821
- Bdnf: (TS28, RNA in situ) PMID:16602821; (TS22, RNA in situ) PMID:14681479; 1 more
- Cdh20: (TS22, RNA in situ) PMID:14681479; (TS28, RNA in situ) PMID:16602821
- Mmp15: (TS22, RNA in situ) PMID:14681479; (TS24, RT-PCR) PMID:31609468; 2 more
- Sertad4b: (TS22, RNA in situ) PMID:14681479
- Slc6a9: (TS28, RNA in situ) PMID:16602821
- Lpar3: (TS23, RNA in situ) PMID:16602821; (TS28, RNA in situ) PMID:16602821
- Cald1: (TS28, RT-PCR) PMID:23341629
- Epha4: (TS28, RNA in situ) PMID:16602821; (TS23, RNA in situ) PMID:12971893
- Nr0b1: (TS22, RNA in situ) PMID:14681479
- Dppa1: (TS23, RNA in situ) PMID:16602821; (TS28, RNA in situ) PMID:16602821
- St3gal3: (TS22, RNA in situ) PMID:14681479
- Psma6: (TS28, RNA in situ) PMID:16602821; (TS23, RNA in situ) PMID:16602821
- Dpf3: (TS28, northern) PMID:11845289; (TS21, RNA in situ) PMID:15618518; 2 more
- P2rx4: (TS23, RNA in situ) PMID:16602821; (TS28, RNA in situ) PMID:16602821
- Ca1: (TS22, RNA in situ) PMID:14681479
- Aatf: (TS28, RNA in situ) PMID:16602821
- Mir204: (TS26, RT-PCR) PMID:19933188; (TS27, RT-PCR) PMID:19933188; 1 more
- Gpr6: (TS23, RNA in situ) PMID:16602821; (TS28, RNA in situ) PMID:16602821; 1 more
- Pcdhb7: (TS24, RT-PCR) PMID:18279309; (TS28, RT-PCR) PMID:18279309
- Ccdc91: (TS23, RNA in situ) PMID:16602821; (TS28, RNA in situ) PMID:16602821
- Arr3: (TS27, RT-PCR) PMID:19014374; (TS28, RT-PCR) PMID:23341629; 8 more
- Pcdh1: (TS23, RNA in situ) PMID:18729229
- Sin3a: (TS21, RNA in situ) PMID:15618518; (TS23, RNA in situ) PMID:16602821; 1 more
- Jph4: (TS23, RNA in situ) PMID:14559359; (TS28, RNA in situ) PMID:16602821
- Grin1: (TS23, RNA in situ) PMID:16602821; (TS28, RNA in situ) PMID:16602821; 2 more
- Atp9a: (TS23, RNA in situ) PMID:16602821; (TS28, RNA in situ) PMID:16602821
- Cdc40: (TS27, RNA in situ) PMID:16033648; (TS21, RNA in situ) PMID:16033648
- Mark3: (TS28, RNA in situ) PMID:15226823
- Slc22a13: (TS22, RNA in situ) PMID:14681479
- Lrrc3: (TS22, RNA in situ) PMID:14681479
- B3gat3: (TS22, RNA in situ) PMID:14681479
- Efna5: (TS28, RNA in situ) PMID:16602821; (TS23, RNA in situ) PMID:16602821; 3 more
- Tcf20: (TS21, RNA in situ) PMID:15618518; (TS27, RNA in situ) PMID:15618518
- Eno3: (TS22, RNA in situ) PMID:14681479
- Gpr161: (TS23, RNA in situ) PMID:23332756; (TS22, RNA in situ) PMID:18250320; 2 more
- Slc17a8 (solute carrier family 17 (sodium-dependent inorganic phosphate cotransporter), member 8): (TS28, immunohistochemistry) PMID:22407321
- Fzd7: (TS22, RNA in situ) PMID:14681479
- Prune2: (TS22, RNA in situ) PMID:14681479
- Klf3: (TS21, RNA in situ) PMID:15618518; (TS27, RNA in situ) PMID:15618518
- Mbd4 (methyl-CpG binding domain protein 4): (TS23, RNA in situ) PMID:16602821; (TS28, RNA in situ) PMID:16602821
- Rangrf: (TS28, RNA in situ) PMID:15226823
- Cpxm1: (TS22, RNA in situ) PMID:14681479
- Bcor: (TS23, RNA in situ) PMID:17344103; (TS21, RNA in situ) PMID:17344103
- Btg3: (TS28, RNA in situ) PMID:16602821; (TS22, RNA in situ) PMID:14681479; 1 more
- Mir9-1 (microRNA 9-1): (TS27, RT-PCR) PMID:17597072; (TS22, RT-PCR) PMID:17597072; 2 more
- Jun: (TS22, RNA in situ) PMID:14681479
- Abcf1 (ATP-binding cassette, sub-family F member 1): (TS28, knock-in reporter) PMID:28542262
- BC005537: (TS23, RNA in situ) PMID:16602821; (TS28, RNA in situ) PMID:16602821
- Ip6k1: (TS22, RNA in situ) PMID:14681479
- Tbce: (TS23, RNA in situ) PMID:21267068
- Kctd13: (TS28, RNA in situ) PMID:16602821
- Ldhb: (TS22, RNA in situ) PMID:14681479
- Tbx20: (TS19, RNA in situ) PMID:18358469
- D630045J12Rik: (TS28, RNA in situ) PMID:16602821; (TS23, RNA in situ) PMID:16602821
- Gart: (TS22, RNA in situ) PMID:14681479
- Epsti1: (TS27, RNA in situ) PMID:15226823; (TS26, RNA in situ) PMID:15226823; 1 more
- Ccr7: (TS23, RNA in situ) PMID:16602821; (TS28, RNA in situ) PMID:16602821
- 9630010G10Rik: (TS23, RNA in situ) PMID:16602821; (TS28, RNA in situ) PMID:16602821
- Medag: (TS28, RNA in situ) PMID:16602821
- Sox30: (TS28, RT-PCR) PMID:21779340
- Sema6d: (TS23, RNA in situ) PMID:16602821; (TS28, RNA in situ) PMID:16602821
- Usp27x: (TS28, RNA in situ) PMID:16602821; (TS23, RNA in situ) PMID:16602821
- Stx3: (TS23, RNA in situ) PMID:16602821; (TS28, RNA in situ) PMID:16602821
- Adamtsl5: (TS24, RNA in situ) PMID:23010571; (TS24, immunohistochemistry) PMID:23010571
- Mmp16: (TS28, knock-in reporter)
- Aplp1: (TS28, RNA in situ) PMID:16602821; (TS23, RNA in situ) PMID:16602821
- Cops5: (TS21, RNA in situ) PMID:15618518; (TS21, RNA in situ) PMID:16033648; 2 more
- Cacna2d3: (TS28, RT-PCR) PMID:23341629
- Miat: (TS24, RNA in situ) PMID:20459797
- Pgrmc1: (TS22, RNA in situ) PMID:14681479
- Dynlrb2: (TS28, RT-PCR) PMID:23341629
- Agbl1: (TS28, RNA in situ) PMID:16602821
- Ncor1 (nuclear receptor co-repressor 1): (TS23, RNA in situ) PMID:16602821; (TS22, RNA in situ) PMID:14681479; 1 more
- Tnfrsf13c: (TS28, RT-PCR) PMID:23341629
- Pou4f2: (TS28, knock-in reporter) PMID:31197108; (TS25, western) PMID:26861874; 29 more
- Smpd1: (TS22, RNA in situ) PMID:14681479
- Elovl4: (TS22, immunohistochemistry) PMID:15028285; (TS27, RNA in situ) PMID:12847421; 8 more
- Lrrtm1: (TS28, RNA in situ) PMID:16602821
- Camk1d: (TS28, RNA in situ) PMID:15226823; (TS27, RNA in situ) PMID:15226823; 2 more
- Zfp773: (TS21, RNA in situ) PMID:15618518
- Acss2: (TS22, RNA in situ) PMID:14681479
- C1qc: (TS28, RT-PCR) PMID:23341629
- Tbx4 (T-box 4): (TS21, RNA in situ) PMID:15618518
- Osmr: (TS28, RT-PCR) PMID:23341629
- Tead2 (TEA domain family member 2): (TS21, RNA in situ) PMID:15618518
- Rapgef5: (TS28, RT-PCR) PMID:23341629
- Col1a2: (TS28, RT-PCR) PMID:12874293
- Ggt7: (TS22, RNA in situ) PMID:14681479
- Nanos1: (TS23, RNA in situ) PMID:16602821; (TS28, RNA in situ) PMID:16602821
- Hdac4: (TS28, RT-PCR) PMID:28028172; (TS24, RT-PCR) PMID:28028172; 2 more
- Trp53inp1: (TS22, RNA in situ) PMID:14681479
- C130051G18Rik: (TS28, RNA in situ) PMID:16602821; (TS23, RNA in situ) PMID:16602821
- Ifnar1: (TS22, RNA in situ) PMID:14681479; (TS23, RNA in situ) PMID:16602821; 1 more
- Spint1: (TS28, RT-PCR) PMID:20152175
- Fah: (TS22, RNA in situ) PMID:14681479
- Akt3 (Akt serine/threonine kinase 3): (TS28, RNA in situ) PMID:16602821; (TS23, RNA in situ) PMID:16602821
- Rfng: (TS28, RNA in situ) PMID:15226823
- Phf24: (TS27, RT-PCR) PMID:31609468; (TS23, RNA in situ) PMID:16602821; 3 more
- Foxa2: (TS28, RNA in situ) PMID:16602821; (TS23, RNA in situ) PMID:16602821; 1 more
- Prkaca: (TS22, RNA in situ) PMID:14681479
- Tardbp: (TS27, RNA in situ) PMID:16033648; (TS21, RNA in situ) PMID:16033648
- Arhgef40: (TS28, RT-PCR) PMID:23341629
- Lims1: (TS28, RNA in situ) PMID:16602821; (TS23, RNA in situ) PMID:16602821
- Ccdc136: (TS23, knock-in reporter) PMID:26965927; (TS28, RT-PCR) PMID:26965927
- Ckmt1: (TS22, RNA in situ) PMID:14681479; (TS28, RNA in situ) PMID:16602821
- Paxbp1: (TS22, RNA in situ) PMID:14681479
- Txnip: (TS22, RNA in situ) PMID:14681479
- Htr2b: (TS23, RNA in situ) PMID:16602821; (TS28, knock-in reporter); 1 more
- Ccl12 (C-C motif chemokine ligand 12): (TS23, RNA in situ) PMID:16602821; (TS28, RNA in situ) PMID:16602821
- Otx2os1: (TS28, RT-PCR) PMID:15703187
- Slc2a12: (TS22, RNA in situ) PMID:14681479
- F2r: (TS28, RNA in situ) PMID:16602821; (TS23, RNA in situ) PMID:16602821
- Idi1: (TS22, RNA in situ) PMID:14681479
- Slco1c1: (TS23, RNA in situ) PMID:16602821; (TS28, RNA in situ) PMID:16602821
- Zcchc12: (TS27, RNA in situ) PMID:16033648
- Tmem59l: (TS28, RNA in situ) PMID:15226823
- Bcar3: (TS28, RT-PCR) PMID:23341629
- Eif2ak2: (TS27, RNA in situ) PMID:16033648
- Bmx: (TS23, RNA in situ) PMID:16602821; (TS28, RNA in situ) PMID:16602821
- Slc12a4: (TS28, RT-PCR) PMID:23341629
- Gfap: (TS28, northern) PMID:1723659; (TS28, RT-PCR) PMID:23341629; 10 more
- Ccr5: (TS23, RNA in situ) PMID:16602821; (TS28, RNA in situ) PMID:16602821
- Ttr: (TS23, RNA in situ) PMID:16602821; (TS28, RNA in situ) PMID:16602821
- Tnk2: (TS28, RNA in situ) PMID:16602821; (TS23, RNA in situ) PMID:16602821
- Smarca5: (TS27, RNA in situ) PMID:15618518
- Fgd4: (TS23, RNA in situ) PMID:21267068
- Rnf130: (TS28, RT-PCR) PMID:23341629; (TS28, RNA in situ) PMID:16602821; 1 more
- Yars1: (TS22, RNA in situ) PMID:14681479
- S100a6: (TS26, RNA in situ) PMID:11180952; (TS28, RT-PCR) PMID:23341629; 2 more
- Man1a2: (TS22, RNA in situ) PMID:14681479; (TS28, RNA in situ) PMID:16602821
- Foxp3: (TS28, RNA in situ) PMID:16602821; (TS23, RNA in situ) PMID:16602821
- Zhx3: (TS22, RNA in situ) PMID:14681479
- Mapkapk2: (TS28, knock-in reporter)
- En1: (TS23, RNA in situ) PMID:16602821; (TS28, RNA in situ) PMID:16602821
- Kcna5: (TS20, RNA in situ) PMID:17444492; (TS24, RNA in situ) PMID:17444492; 1 more
- Pycr2: (TS22, RNA in situ) PMID:14681479
- Il22b: (TS28, RT-PCR) PMID:23341629
- Marcks: (TS25, immunohistochemistry) PMID:12888215; (TS28, RT-PCR) PMID:23341629
- Bcat2: (TS22, RNA in situ) PMID:14681479
- Cdk5rap3 (CDK5 regulatory subunit associated protein 3): (TS28, RNA in situ) PMID:15226823
- Tpcn1: (TS28, RT-PCR) PMID:19557428
- Naxe: (TS28, RNA in situ) PMID:16602821; (TS23, RNA in situ) PMID:16602821
- Gabrg1: (TS23, RNA in situ) PMID:16602821; (TS28, RNA in situ) PMID:16602821
- Vangl2: (TS25, RNA in situ) PMID:16487141
- Ctsk: (TS28, RNA in situ) PMID:16602821
- Lats2: (TS28, knock-in reporter)
- Crebzf: (TS23, RNA in situ) PMID:16602821; (TS22, RNA in situ) PMID:14681479; 1 more
- Pfkp: (TS22, RNA in situ) PMID:17626619; (TS22, RNA in situ) PMID:14681479; 1 more
- Snw1: (TS22, RNA in situ) PMID:14681479
- Ppp2ca: (TS28, western) PMID:18432318; (TS22, RNA in situ) PMID:14681479; 1 more
- Cd86: (TS23, RNA in situ) PMID:16602821; (TS28, RNA in situ) PMID:16602821
- Ppil1: (TS23, RNA in situ) PMID:21267068
- Prpf6: (TS27, RNA in situ) PMID:16033648; (TS21, RNA in situ) PMID:16033648
- Bub1b: (TS22, RNA in situ) PMID:14681479
- Plcg1: (TS22, RNA in situ) PMID:14681479
- Ceacam14: (TS28, RNA in situ) PMID:16602821
- Amigo2: (TS28, RT-PCR) PMID:12629050
- Eif3c: (TS28, RNA in situ) PMID:16602821; (TS23, RNA in situ) PMID:16602821
- Ddah2: (TS22, RNA in situ) PMID:14681479
- Got1: (TS22, RNA in situ) PMID:14681479
- Mta2: (TS27, RNA in situ) PMID:15618518
- Ca2: (TS22, RNA in situ) PMID:14681479; (TS28, RNA in situ) PMID:15226823
- Rsrp1: (TS28, RNA in situ) PMID:16602821
- Sirpa: (TS23, RNA in situ) PMID:16602821; (TS24, RT-PCR) PMID:31609468; 3 more
- Nbr1: (TS28, RNA in situ) PMID:16602821; (TS23, RNA in situ) PMID:16602821
- Gapdh: (TS22, RNA in situ) PMID:14681479
- Nova2: (TS21, RNA in situ) PMID:16033648; (TS27, RNA in situ) PMID:16033648; 2 more
- Pla2g15: (TS22, RNA in situ) PMID:14681479
- Chac1: (TS20, RNA in situ) PMID:22445366; (TS24, RNA in situ) PMID:22445366; 1 more
- Txndc5 (thioredoxin domain containing 5): (TS28, RT-PCR) PMID:15163632
- Xpo1 (exportin 1): (TS22, RNA in situ) PMID:14681479
- Gpx8 (glutathione peroxidase 8 (putative)): (TS22, RNA in situ) PMID:14681479
- Arnt: (TS23, RNA in situ) PMID:12502753; (TS21, RNA in situ) PMID:12502753; 2 more
- Col4a1: (TS25, immunohistochemistry) PMID:7678834; (TS20, immunohistochemistry) PMID:7678834; 6 more
- Macir: (TS28, RT-PCR) PMID:15163632
- Kitl: (TS22, RNA in situ) PMID:14681479
- Slc19a1: (TS22, RNA in situ) PMID:14681479; (TS28, RT-PCR) PMID:23341629
- Ppp2cb: (TS23, RNA in situ) PMID:16602821; (TS28, RT-PCR) PMID:18432318; 2 more
- Edf1 (endothelial differentiation-related factor 1): (TS23, RNA in situ) PMID:16602821; (TS28, RNA in situ) PMID:16602821
- Kif1b (kinesin family member 1B): (TS28, RNA in situ) PMID:16602821; (TS23, RNA in situ) PMID:16602821
- Camta1: (TS23, RNA in situ) PMID:16602821; (TS28, RNA in situ) PMID:16602821
- Zfp326: (TS21, RNA in situ) PMID:15618518
- Ppm1f: (TS28, knock-in reporter)
- Gjd2: (TS28, northern) PMID:9645468
- Nr2e3: (TS26, RT-PCR) PMID:21408158; (TS28, western) PMID:19805139; 7 more
- Gnal: (TS28, RT-PCR) PMID:8858601
- Cpe: (TS28, RNA in situ) PMID:15226823; (TS28, RNA in situ) PMID:16602821; 2 more
- Cd200: (TS23, RNA in situ) PMID:16602821; (TS28, RNA in situ) PMID:16602821
- Hdac6: (TS28, RNA in situ) PMID:16602821; (TS27, RT-PCR) PMID:28028172; 4 more
- Dnajc8: (TS28, RNA in situ) PMID:15226823
- Piwil2: (TS27, RNA in situ) PMID:16033648; (TS21, RNA in situ) PMID:16033648
- Noct: (TS28, RNA in situ) PMID:16602821; (TS23, RNA in situ) PMID:16602821
- Srebf2 (sterol regulatory element binding factor 2): (TS27, RNA in situ) PMID:15226823
- Plxnc1 (plexin C1): (TS22, RNA in situ) PMID:17953485; (TS22, RNA in situ) PMID:14681479; 2 more
- Dkk3: (TS19, RNA in situ) PMID:10495270; (TS28, RNA in situ) PMID:15226823; 2 more
- Mgst1: (TS28, RT-PCR) PMID:23341629
- Zfp945: (TS23, RNA in situ) PMID:16602821; (TS28, RNA in situ) PMID:16602821
- Kiz: (TS28, RNA in situ) PMID:16602821
- Slitrk2: (TS28, RNA in situ) PMID:16602821; (TS23, RNA in situ) PMID:16602821
- B4galt2: (TS22, RNA in situ) PMID:14681479
- Pde6a: (TS28, western) PMID:19805139; (TS28, RT-PCR) PMID:25776555; 1 more
- Ghr: (TS23, RNA in situ) PMID:16602821; (TS28, RNA in situ) PMID:16602821
- Map3k5: (TS22, RNA in situ) PMID:14681479; (TS25, RNA in situ) PMID:16400028; 2 more
- Brap: (TS23, RNA in situ) PMID:16602821; (TS21, RNA in situ) PMID:15618518; 1 more
- Mylip: (TS22, RNA in situ) PMID:14681479
- Bbox1: (TS28, RT-PCR) PMID:31609468; (TS27, RT-PCR) PMID:31609468; 1 more
- Epc1: (TS26, RNA in situ) PMID:15226823; (TS27, RNA in situ) PMID:15226823
- Adra2c (adrenergic receptor, alpha 2c): (TS23, RNA in situ) PMID:16602821; (TS28, RNA in situ) PMID:16602821
- Nrn1l (neuritin 1-like): (TS28, RT-PCR) PMID:18265009
- Dmtf1: (TS23, RNA in situ) PMID:16602821; (TS28, RNA in situ) PMID:16602821
- Efnb3: (TS28, RNA in situ) PMID:16602821; (TS23, RNA in situ) PMID:16602821
- Rrm2b: (TS22, RNA in situ) PMID:14681479
- Cckbr: (TS28, RNA in situ) PMID:16602821
- Adamts19: (TS28, RT-PCR) PMID:23341629
- Echdc2: (TS22, RNA in situ) PMID:14681479
- Map2 (microtubule-associated protein 2): (TS23, RNA in situ) PMID:16602821; (TS28, RNA in situ) PMID:16602821
- Dll3: (TS27, RNA in situ) PMID:19191219; (TS27, RT-PCR) PMID:19191219; 2 more
- Rbms1: (TS28, RNA in situ) PMID:16602821; (TS27, RNA in situ) PMID:16033648
- Bmp2: (TS28, RNA in situ) PMID:16602821
- Tnrc6c: (TS21, RNA in situ) PMID:16033648; (TS27, RNA in situ) PMID:16033648
- Capn7: (TS28, knock-in reporter)
- Cd38: (TS22, RNA in situ) PMID:14681479
- Acot7: (TS28, RNA in situ) PMID:15226823; (TS28, RNA in situ) PMID:16602821; 4 more
- mt-Nd5: (TS23, RNA in situ) PMID:16602821; (TS28, RNA in situ) PMID:16602821
- Epha8: (TS28, RT-PCR) PMID:15163632; (TS23, RNA in situ) PMID:16602821; 1 more
- Afg3l2: (TS27, RNA in situ) PMID:16033648
- Abracl: (TS22, RNA in situ) PMID:14681479
- Dlx5: (TS28, RNA in situ) PMID:16602821; (TS23, RNA in situ) PMID:16602821
- Mrpl58: (TS23, RNA in situ) PMID:16602821; (TS28, RNA in situ) PMID:16602821
- Nfs1 (nitrogen fixation gene 1 (S. cerevisiae)): (TS23, RNA in situ) PMID:16602821; (TS28, RNA in situ) PMID:16602821
- Ptprk: (TS28, RNA in situ) PMID:16602821; (TS23, RNA in situ) PMID:16602821
- Rxrg: (TS22, northern) PMID:10490294; (TS22, RNA in situ) PMID:14681479; 10 more
- Kmt2b: (TS28, RNA in situ) PMID:15226823; (TS26, RNA in situ) PMID:15226823
- Lepr: (TS28, RNA in situ) PMID:16602821; (TS23, RNA in situ) PMID:16602821
- Fbxo38: (TS23, RNA in situ) PMID:16602821; (TS28, RNA in situ) PMID:16602821
- Zcchc10: (TS27, RNA in situ) PMID:16033648; (TS21, RNA in situ) PMID:16033648
- Ceacam1: (TS28, RNA in situ) PMID:16602821
- Wwox: (TS25, immunohistochemistry) PMID:15026124; (TS19, immunohistochemistry) PMID:15026124
- St14: (TS28, RT-PCR) PMID:20152175
- Bex4: (TS21, RNA in situ) PMID:33100228
- Slc4a5 (solute carrier family 4, sodium bicarbonate cotransporter, member 5): (TS28, RT-PCR) PMID:23341629
- Nmnat2: (TS25, RT-PCR) PMID:30166529; (TS28, RT-PCR) PMID:30166529; 3 more
- Meg3: (TS27, RNA in situ) PMID:15226823; (TS28, RNA in situ) PMID:15226823; 1 more
- Mpp1: (TS28, western) PMID:17584769
- Nr2f1: (TS21, RNA in situ) PMID:15618518; (TS22, RNA in situ) PMID:7708064; 2 more
- Smad1: (TS21, RNA in situ) PMID:9566949; (TS26, RNA in situ) PMID:15226823; 1 more
- Hes6: (TS24, RNA in situ) PMID:15226823; (TS27, northern) PMID:10851137; 11 more
- Hdac9: (TS27, RT-PCR) PMID:28028172; (TS24, RT-PCR) PMID:28028172; 2 more
- Dmbx1: (TS28, RNA in situ) PMID:16602821
- Gja5: (TS28, RT-PCR) PMID:26821948
- Sf3b1 (splicing factor 3b, subunit 1): (TS21, RNA in situ) PMID:16033648; (TS27, RNA in situ) PMID:16033648
- Adrb2: (TS23, RNA in situ) PMID:16602821; (TS28, RNA in situ) PMID:16602821
- Nfix: (TS22, RNA in situ) PMID:14681479
- Ezr: (TS28, RT-PCR) PMID:23341629; (TS22, RNA in situ) PMID:14681479
- Camk2b: (TS28, RT-PCR) PMID:15163632; (TS28, RNA in situ) PMID:16602821
- Pkd2: (TS28, RNA in situ) PMID:16602821; (TS23, RNA in situ) PMID:16602821
- Ssb: (TS21, RNA in situ) PMID:16033648; (TS27, RNA in situ) PMID:16033648
- Atp6ap1: (TS22, RNA in situ) PMID:14681479
- Pdhx: (TS22, RNA in situ) PMID:14681479
- Ghitm: (TS22, RNA in situ) PMID:14681479
- Notch2: (TS28, RNA in situ) PMID:16602821; (TS23, RNA in situ) PMID:16602821
- Pcyt1a: (TS28, RNA in situ) PMID:16602821; (TS23, RNA in situ) PMID:16602821
- Ldb1: (TS24, RNA in situ) PMID:29650591; (TS27, western) PMID:29650591; 9 more
- Cxcl5: (TS28, RNA in situ) PMID:16602821
- Igf1: (TS23, RNA in situ) PMID:16602821; (TS28, RNA in situ) PMID:16602821; 1 more
- Gnb3 (guanine nucleotide binding protein (G protein), beta 3): (TS28, RT-PCR) PMID:19805139; (TS28, RT-PCR) PMID:15163632; 2 more
- Abcf2: (TS28, RNA in situ) PMID:15226823; (TS22, RNA in situ) PMID:14681479
- Rab37: (TS28, RT-PCR) PMID:21779340; (TS28, RT-PCR) PMID:23341629
- Hira: (TS23, RNA in situ) PMID:16602821; (TS28, RNA in situ) PMID:16602821
- Ppip5k1: (TS28, RNA in situ) PMID:15226823
- Dock7: (TS23, RNA in situ) PMID:16602821; (TS28, RNA in situ) PMID:16602821
- Nrl: (TS22, RT-PCR) PMID:16505381; (TS28, western) PMID:11477108; 13 more
- Dtna: (TS28, RNA in situ) PMID:16602821; (TS23, RNA in situ) PMID:16602821
- Pcnx3: (TS26, RNA in situ) PMID:15226823; (TS22, RNA in situ) PMID:15226823; 3 more
- Cdh4: (TS22, RNA in situ) PMID:14681479; (TS23, immunohistochemistry) PMID:7493641; 3 more
- Isl1: (TS23, immunohistochemistry) PMID:12209838; (TS21, RNA in situ) PMID:15618518; 15 more
- Gbx2: (TS27, RNA in situ) PMID:15618518; (TS21, RNA in situ) PMID:15618518
- Dock3 (dedicator of cyto-kinesis 3): (TS28, RNA in situ) PMID:16602821
- Glis1: (TS21, RNA in situ) PMID:15618518
- Alcam: (TS28, RT-PCR) PMID:24562769
- Stat3: (TS27, western) PMID:15366002; (TS28, western) PMID:21576358; 5 more
- Gabrb1: (TS22, RNA in situ) PMID:17953485; (TS22, RNA in situ) PMID:14681479
- Rgs9: (TS28, RT-PCR) PMID:21779340; (TS28, RNA in situ) PMID:15226823; 2 more
- Sema3f: (TS28, RNA in situ) PMID:15226823
- Mcl1: (TS28, RT-PCR) PMID:23341629
- Hdac11: (TS28, RT-PCR) PMID:28028172; (TS27, RT-PCR) PMID:28028172; 2 more
- Gmppa: (TS28, RNA in situ) PMID:16602821; (TS23, RNA in situ) PMID:16602821
- Tgfb1i1: (TS21, RNA in situ) PMID:15618518
- Kif17: (TS28, RNA in situ) PMID:16602821; (TS23, RNA in situ) PMID:16602821
- Sts: (TS24, RNA in situ) PMID:9348204
- Top3a: (TS21, RNA in situ) PMID:16033648
- Nat8l: (TS22, RNA in situ) PMID:15226823; (TS28, RNA in situ) PMID:15226823; 3 more
- Pcdha: (TS22, RNA in situ) PMID:14681479
- Ide: (TS22, RNA in situ) PMID:14681479
- Dip2b: (TS28, RNA in situ) PMID:16602821; (TS23, RNA in situ) PMID:16602821
- Pcx: (TS22, RNA in situ) PMID:14681479
- Mdfic: (TS28, RT-PCR) PMID:23341629
- Ajuba: (TS21, RNA in situ) PMID:15618518
- Etv5: (TS27, RNA in situ) PMID:15618518; (TS21, RNA in situ) PMID:15618518; 2 more
- Washc3: (TS28, RNA in situ) PMID:16602821
- Scrt2: (TS28, RNA in situ) PMID:16602821; (TS23, RNA in situ) PMID:16602821
- Guk1: (TS22, RNA in situ) PMID:14681479
- Cacna2d2: (TS28, RNA in situ) PMID:16602821
- A1cf: (TS27, RNA in situ) PMID:16033648; (TS21, RNA in situ) PMID:16033648
- Lrrc47: (TS28, RNA in situ) PMID:16602821; (TS23, RNA in situ) PMID:16602821
- Taok1: (TS23, RNA in situ) PMID:21267068
- Ogt: (TS22, RNA in situ) PMID:14681479
- Gabbr1: (TS28, RNA in situ) PMID:16602821; (TS28, knock-in reporter); 1 more
- Dedd (death effector domain-containing): (TS28, RNA in situ) PMID:16602821; (TS23, RNA in situ) PMID:16602821
- Sf3a1: (TS21, RNA in situ) PMID:16033648; (TS27, RNA in situ) PMID:16033648
- Pde4d: (TS22, RNA in situ) PMID:14681479
- Spast: (TS22, RNA in situ) PMID:14681479
- Slc6a8: (TS27, RNA in situ) PMID:16033648; (TS22, RNA in situ) PMID:14681479
- Zfp663: (TS23, RNA in situ) PMID:21267068
- Fam131a: (TS28, RNA in situ) PMID:16602821; (TS23, RNA in situ) PMID:16602821
- Cbln3: (TS28, RNA in situ) PMID:16602821; (TS23, RNA in situ) PMID:16602821
- Cttn: (TS22, immunohistochemistry) PMID:11044403; (TS28, RT-PCR) PMID:23341629; 2 more
- Pcp4: (TS28, RNA in situ) PMID:16602821
- Mtor: (TS28, RNA in situ) PMID:16602821
- Prps1: (TS23, RNA in situ) PMID:16602821; (TS28, RNA in situ) PMID:16602821
- Nucleolin: (TS21, RNA in situ) PMID:16033648; (TS27, RNA in situ) PMID:16033648
- Cnot1 (CCR4-NOT transcription complex, subunit 1): (TS22, RNA in situ) PMID:14681479; (TS28, RNA in situ) PMID:16602821
- Lhx4: (TS22, RNA in situ) PMID:14681479; (TS21, RNA in situ) PMID:15618518; 1 more
- Eml1: (TS28, RNA in situ) PMID:15226823
- Tsc2: (TS23, RNA in situ) PMID:16602821; (TS28, RNA in situ) PMID:16602821
- Rarb: (TS28, northern) PMID:10490294; (TS24, northern) PMID:10490294; 5 more
- Cybrd1: (TS23, RNA in situ) PMID:16602821; (TS28, RNA in situ) PMID:16602821
- Il10rb (interleukin 10 receptor, beta): (TS22, RNA in situ) PMID:14681479
- Pafah1b3: (TS23, RNA in situ) PMID:16602821; (TS25, RNA in situ) PMID:22522921; 2 more
- Rars1: (TS22, RNA in situ) PMID:14681479
- Iars2: (TS22, RNA in situ) PMID:14681479
- Fsd1: (TS23, RNA in situ) PMID:21267068
- Kcnip4: (TS28, RNA in situ) PMID:16602821
- Cars1: (TS22, RNA in situ) PMID:14681479
- Plp2: (TS23, RNA in situ) PMID:16602821; (TS28, RNA in situ) PMID:16602821
- Shisa4: (TS22, RNA in situ) PMID:17481602
- Rps27: (TS28, RNA in situ) PMID:16602821; (TS23, RNA in situ) PMID:16602821
- Dpysl2: (TS24, immunohistochemistry) PMID:9555025; (TS28, RNA in situ) PMID:16602821; 2 more
- Sox8: (TS20, knock-in reporter) PMID:19638316
- Sema6c: (TS28, knock-in reporter)
- Ndufa1: (TS22, RNA in situ) PMID:14681479
- Pla2g12a: (TS22, RNA in situ) PMID:14681479
- AB041806: (TS23, RNA in situ) PMID:16602821; (TS28, RNA in situ) PMID:16602821
- Rnf34: (TS21, RNA in situ) PMID:15618518
- Pde3b: (TS22, RNA in situ) PMID:14681479
- Fgf5: (TS22, RNA in situ) PMID:14681479
- Zfp740: (TS21, RNA in situ) PMID:15618518
- 2610042L04Rik: (TS22, RT-PCR) PMID:14973295
- Bdh1: (TS22, RNA in situ) PMID:14681479
- Pacsin1 (protein kinase C and casein kinase substrate in neurons 1): (TS28, RNA in situ) PMID:16602821; (TS23, RNA in situ) PMID:16602821
- Kifc1: (TS22, RNA in situ) PMID:14681479
- Foxj3: (TS20, RNA in situ) PMID:15366017
- Dkc1: (TS22, RNA in situ) PMID:10903840
- Arf3: (TS22, RNA in situ) PMID:14681479
- Aldh1a2 (aldehyde dehydrogenase family 1, subfamily A2): (TS22, RNA in situ) PMID:14681479
- Isyna1: (TS28, RT-PCR) PMID:23341629
- Enpp1: (TS23, RNA in situ) PMID:16602821; (TS28, RNA in situ) PMID:16602821
- Syngr1: (TS25, RNA in situ) PMID:9760194
- Foxk1: (TS28, western) PMID:23714736; (TS28, RT-PCR) PMID:23714736; 2 more
- Add2: (TS23, RNA in situ) PMID:21267068
- Met: (TS23, RNA in situ) PMID:16602821
- Gabrr1: (TS23, RT-PCR) PMID:11520487; (TS28, RT-PCR) PMID:11520487; 2 more
- Cox4i1: (TS22, RNA in situ) PMID:14681479
- Gsto1: (TS22, RNA in situ) PMID:14681479
- Sparc: (TS28, RNA in situ) PMID:15226823; (TS28, immunohistochemistry) PMID:18366138; 1 more
- Wnt2b: (TS23, RT-PCR) PMID:22691363; (TS21, RT-PCR) PMID:22691363; 4 more
- Galnt7: (TS28, RT-PCR) PMID:23341629; (TS22, RNA in situ) PMID:14681479
- Gckr: (TS28, RT-PCR) PMID:23341629
- Igsf9: (TS27, RNA in situ) PMID:15226823; (TS24, RNA in situ) PMID:15226823; 4 more
- Dusp2: (TS23, RNA in situ) PMID:16602821; (TS28, RNA in situ) PMID:16602821
- Ttyh1: (TS28, RNA in situ) PMID:15226823
- Tub: (TS22, RNA in situ) PMID:9700199; (TS28, RNA in situ) PMID:9700199; 1 more
- Mtmr1: (TS28, knock-in reporter); (TS22, RNA in situ) PMID:14681479
- Snap25: (TS23, RNA in situ) PMID:16602821; (TS28, RNA in situ) PMID:16602821
- Rbm25: (TS27, RNA in situ) PMID:16033648; (TS21, RNA in situ) PMID:16033648
- Rab38: (TS28, RT-PCR) PMID:26876013
- Prdm8: (TS26, RNA in situ) PMID:15226823
- Polr3k: (TS21, RNA in situ) PMID:15618518; (TS22, RNA in situ) PMID:14681479
- Eef1e1: (TS28, RNA in situ) PMID:16602821; (TS23, RNA in situ) PMID:16602821
- Cxxc1 (CXXC finger protein 1): (TS28, RNA in situ) PMID:16602821; (TS23, RNA in situ) PMID:16602821
- Mtmr2: (TS28, knock-in reporter)
- Chrnb3: (TS28, RNA in situ) PMID:16602821
- Map2k4: (TS22, RNA in situ) PMID:14681479
- Cer1: (TS22, RNA in situ) PMID:17953485; (TS22, RNA in situ) PMID:14681479
- Fstl5: (TS23, RNA in situ) PMID:16602821; (TS28, RNA in situ) PMID:16602821
- Trmt9b: (TS23, RNA in situ) PMID:16602821; (TS28, RNA in situ) PMID:16602821
- Pcsk1n: (TS22, RNA in situ) PMID:14681479
- Aldoa: (TS22, RNA in situ) PMID:14681479
- Chrnb1: (TS28, RT-PCR) PMID:23341629
- Phox2a: (TS27, RNA in situ) PMID:15618518; (TS21, RNA in situ) PMID:15618518
- Tnrc6a: (TS21, RNA in situ) PMID:16033648; (TS22, RNA in situ) PMID:14681479; 1 more
- BC031181: (TS28, RNA in situ) PMID:16602821; (TS23, RNA in situ) PMID:16602821
- Jag1: (TS23, RNA in situ) PMID:16602821; (TS23, RNA in situ) PMID:24148613; 4 more
- Hes7: (TS27, RNA in situ) PMID:15618518
- BC023719: (TS28, RNA in situ) PMID:15226823
- H2-Aa: (TS28, RNA in situ) PMID:16602821
- Cpeb1: (TS21, RNA in situ) PMID:16033648
- Cdh13: (TS22, RNA in situ) PMID:14681479; (TS22, RNA in situ) PMID:17953485
- Zic3: (TS24, RT-PCR) PMID:22024047; (TS26, RT-PCR) PMID:22024047; 4 more
- Lmo4: (TS27, RNA in situ) PMID:15618518; (TS21, RNA in situ) PMID:15618518
- Etl4: (TS23, RNA in situ) PMID:26678520; (TS19, knock-in reporter) PMID:16204209
- Nek6: (TS22, RNA in situ) PMID:14681479
- Clpb (ClpB caseinolytic peptidase B): (TS28, RNA in situ) PMID:15226823
- Akt2: (TS28, RNA in situ) PMID:16602821; (TS23, RNA in situ) PMID:16602821
- Pik3ca: (TS22, RNA in situ) PMID:14681479
- Slc23a2: (TS28, RNA in situ) PMID:16602821; (TS23, RNA in situ) PMID:16602821
- Zfp358: (TS22, RNA in situ) PMID:14681479
- Cd247: (TS23, RNA in situ) PMID:16602821; (TS28, RNA in situ) PMID:16602821
- Adgra3 (adhesion G protein-coupled receptor A3): (TS28, RT-PCR) PMID:23341629
- Rbfox1: (TS27, RNA in situ) PMID:16033648
- Pou3f1: (TS28, immunohistochemistry) PMID:37590135; (TS22, immunohistochemistry) PMID:37590135; 6 more
- Drd2: (TS28, RNA in situ) PMID:16602821; (TS23, RNA in situ) PMID:16602821
- Prkar1b: (TS22, RNA in situ) PMID:14681479; (TS28, RNA in situ) PMID:16602821
- Arid1b: (TS22, RNA in situ) PMID:14681479
- Tmod1: (TS28, knock-in reporter) PMID:25721257; (TS27, knock-in reporter) PMID:25721257
- Ahcy: (TS22, RNA in situ) PMID:14681479
- Scd1: (TS22, RNA in situ) PMID:14681479
- Slc13a3: (TS28, RNA in situ) PMID:16602821; (TS23, RNA in situ) PMID:16602821
- Stk25: (TS22, RNA in situ) PMID:14681479
- Gcm2: (TS28, RNA in situ) PMID:16602821; (TS23, RNA in situ) PMID:16602821
- Baiap2: (TS28, RNA in situ) PMID:16602821
- Cox6b1: (TS22, RNA in situ) PMID:14681479
- Tceal8: (TS21, RNA in situ) PMID:33100228
- Il22: (TS28, RT-PCR) PMID:23341629
- Avpr1b: (TS23, RNA in situ) PMID:16602821
- Acadsb: (TS22, RNA in situ) PMID:14681479
- Mtx2: (TS27, RNA in situ) PMID:15226823; (TS26, RNA in situ) PMID:15226823; 1 more
- Enpp5: (TS23, RNA in situ) PMID:16602821; (TS28, RNA in situ) PMID:16602821
- S1pr3: (TS27, RT-PCR) PMID:31609468; (TS28, RT-PCR) PMID:31609468; 3 more
- Habp4: (TS28, RNA in situ) PMID:16602821; (TS23, RNA in situ) PMID:16602821
- Man2b1: (TS22, RNA in situ) PMID:14681479
- Slc1a1: (TS23, RNA in situ) PMID:16602821; (TS28, RNA in situ) PMID:16602821; 1 more
- Tspo: (TS23, RNA in situ) PMID:16602821; (TS28, RNA in situ) PMID:16602821
- Gpx7: (TS22, RNA in situ) PMID:14681479
- Tox2: (TS28, RNA in situ) PMID:15226823
- Atp1b3: (TS28, RNA in situ) PMID:16602821
- Dhx9: (TS23, RNA in situ) PMID:21267068; (TS21, RNA in situ) PMID:16033648; 1 more
- Syt3: (TS22, RNA in situ) PMID:14681479
